Organism: Mus musculus
Source: miEAA, miRTarBase mature

microRNAs (7):
- mmu-miR-3102-5p
- mmu-miR-181a-5p
- mmu-miR-5101
- mmu-miR-30e-5p
- mmu-miR-669n
- mmu-miR-7b-5p
- mmu-miR-129-5p

microRNA set: Usp2
